microRNA set: P00042 Muscarinic acetylcholine receptor 1 and 3 signaling pathway
Species: Homo sapiens
Database: miEAA, miRWalk Pathways mature

microRNAs (65):
- hsa-miR-23b-3p
- hsa-miR-29c-3p
- hsa-let-7b-5p
- hsa-miR-877-3p
- hsa-miR-128-3p
- hsa-miR-205-5p
- hsa-miR-23a-3p
- hsa-miR-98-5p
- hsa-miR-425-3p
- hsa-miR-155-5p
- hsa-miR-7-5p
- hsa-miR-505-5p
- hsa-miR-92a-3p
- hsa-miR-148b-3p
- hsa-miR-335-5p
- hsa-miR-9-5p
- hsa-miR-1226-3p
- hsa-miR-423-5p
- hsa-miR-186-5p
- hsa-miR-32-5p
- hsa-miR-100-5p
- hsa-miR-375-3p
- hsa-miR-125b-5p
- hsa-miR-425-5p
- hsa-miR-31-5p
- hsa-miR-93-5p
- hsa-miR-24-2-5p
- hsa-miR-34a-5p
- hsa-miR-331-3p
- hsa-miR-342-3p
- hsa-miR-21-5p
- hsa-miR-505-3p
- hsa-miR-935
- hsa-miR-193b-3p
- hsa-miR-16-5p
- hsa-miR-26b-5p
- hsa-miR-1-3p
- hsa-miR-27b-3p
- hsa-miR-27a-3p
- hsa-miR-296-3p
- hsa-miR-484
- hsa-miR-615-3p
- hsa-miR-124-3p
- hsa-miR-130b-3p
- hsa-miR-340-5p
- hsa-miR-19b-3p
- hsa-miR-106a-5p
- hsa-let-7e-5p
- hsa-miR-30b-5p
- hsa-miR-744-5p
- hsa-miR-324-3p
- hsa-miR-96-5p
- hsa-miR-424-5p
- hsa-miR-103a-3p
- hsa-miR-148a-3p
- hsa-miR-142-3p
- hsa-miR-17-3p
- hsa-miR-17-5p
- hsa-miR-101-3p
- hsa-miR-92b-3p
- hsa-miR-107
- hsa-miR-330-5p
- hsa-miR-589-3p
- hsa-miR-324-5p
- hsa-miR-30a-5p
